amyloid precursor protein metabolic process
Danio rerio, FishEnrichr library Phenotype GeneRIF

Set type: genes linked to the term through PubMed papers that mention both

Genes (9):
dlg4b, psenen, 192346, ncstn, psen1, il4, stat6, notch1a, appb
